Organism: Homo sapiens
Source: GeneSigDB
Tissue: Brain
Study organism: Human
Platform: affy_U133A
Source paper: PMID 15665281, Table21

Genes (68):
ACAN, ADARB1, AEBP1, ALCAM, ANOS1, ASCL1, ATP1B1, BDNF, BSN, CACNA1A, CBLN1, CDH13, CDH18, CELF3, CHL1, COL9A1, DCLK1, DLG4, DPYSL3, DUSP6, DUSP8, FGF9, FLRT2, GABRA6, GABRG2,
GAS7, GNAO1, GNPTAB, GRIA3, GRM1, GRM3, GRM5, HEY2, ITGB2, KCNC1, KCNJ12, KCNK1, KCNK3, KCNN2, KCNQ2, KIT, L1CAM, NCAN, NEUROD1, NEUROD2, NHLH2, NPTX1, PAX6, PCDH7, PCP4,
PPP1R17, PPP3CA, PTPRC, PTPRE, PTPRR, PTPRZ1, RAPGEF5, RELN, SCRG1, SEMA3E, SEMA5A, SH3GL2, SH3GL3, SLC12A5, SUSD5, SYT1, TAGLN3, TSPAN5

Signature: Brain_Wong05_96genes
Table 2. Statistically significant biological processes represented by differentially expressed genes in juvenile pilocytic astrocytomas
